microRNA set: GO0010155 regulation of proton transport
Species: Homo sapiens
Database: miEAA, miRWalk GO mature

microRNAs (7):
- hsa-let-7d-5p
- hsa-let-7f-5p
- hsa-let-7g-5p
- hsa-let-7i-5p
- hsa-miR-335-5p
- hsa-miR-361-5p
- hsa-miR-98-5p
